Organism: Mus musculus
Source: Alliance of Genome Resources disease annotations
Evidence codes: IEA electronic annotation

Associated genes (14):
- Phka2 (phosphorylase kinase alpha 2): implicated via orthology, IEA based on PHKA2 (Hsa)
- Pfkm (phosphofructokinase, muscle): implicated via orthology, IEA based on PFK1 (Sce), PFK2 (Sce)
- Prkag2 (protein kinase, AMP-activated, gamma 2 non-catalytic subunit): implicated via orthology, IEA based on PRKAG2 (Hsa)
- Rbck1 (RanBP-type and C3HC4-type zinc finger containing 1): implicated via orthology, IEA based on RBCK1 (Hsa)
- Phka1 (phosphorylase kinase alpha 1): implicated via orthology, IEA based on PHKA1 (Hsa)
- Slc2a2 (solute carrier family 2 (facilitated glucose transporter), member 2): implicated via orthology, IEA based on SLC2A2 (Hsa)
- Pygb (brain glycogen phosphorylase): implicated via orthology, IEA based on pygl-1 (Cel)
- Gyg1 (glycogenin 1): implicated via orthology, IEA based on GYG1 (Hsa)
- Gys2 (glycogen synthase 2): implicated via orthology, IEA based on GYS2 (Hsa)
- Pfkp (phosphofructokinase, platelet): implicated via orthology, IEA based on PFK1 (Sce)
- Pygl (liver glycogen phosphorylase): implicated via orthology, IEA based on PYGL (Hsa), pygl-1 (Cel)
- Pygm (muscle glycogen phosphorylase): implicated via orthology, IEA based on pygl-1 (Cel)
- Phkg2 (phosphorylase kinase, gamma 2 (testis)): implicated via orthology, IEA based on PHKG2 (Hsa), Phkg2 (Rno)
- Pfkl (phosphofructokinase, liver, B-type): implicated via orthology, IEA based on PFK1 (Sce), PFK2 (Sce)

Further genes annotated to more specific terms (17):
Agl, Aldoa, Eno3, G6pc1, Gaa, Gbe1, Gys1, Hif1a, Lamp2, Ldha, Pgam2, Pgm1, Pgm5, Phkb, Prkag1, Prkag3, Slc37a4

Disease: glycogen storage disease
A glycogen metabolism disorder that has material basis in enzymes deficiencies necessary in the processing of glycogen synthesis or breakdown within muscles, liver, and other cell types.
Identifier: DOID:2747
Synonyms: glycogenoses; glycogenosis; glycogen storage diseases
Parent terms: is a glycogen metabolism disorder
Child terms with annotated genes: Danon disease (1); glycogen storage disease XV (1); glycogen storage disease IX (4); liver glycogen storage disease (1); muscle glycogen storage disease (1); glycogen storage disease X (1); glycogen storage disease XI (1); glycogen storage disease XII (1); glycogen storage disease XIII (1); congenital disorder of glycosylation It (2); glycogen storage disease I (2); lethal congenital glycogen storage disease of heart (3); glycogen storage disease VII (2); glycogen storage disease V (2); glycogen storage disease III (1); glycogen storage disease IV (1); glycogen storage disease II (1); glycogen storage disease VI (1)
